Organism: Saccharomyces cerevisiae S288C
Source: Gene Ontology annotations
Aspect: biological process
Evidence codes: IBA biological aspect of ancestor; IEA electronic annotation

Genes annotated directly (3):
- RMA1 (putative tetrahydrofolate synthase): involved in, IEA
- FOL3 (dihydrofolate synthase): involved in, IEA
- MET7 (tetrahydrofolate synthase): involved in, IBA; IEA

GO term: tetrahydrofolylpolyglutamate biosynthetic process
The chemical reactions and pathways resulting in the formation of tetrahydrofolylpolyglutamate, a folate derivative comprising tetrahydrofolate attached to a chain of glutamate residues.
Identifier: GO:0046901
Synonyms: tetrahydrofolate polyglutamylation; tetrahydrofolyl-[Glu](n) biosynthesis; tetrahydrofolyl-[Glu](n) biosynthetic process; tetrahydrofolylpolyglutamate anabolism; tetrahydrofolylpolyglutamate biosynthesis; tetrahydrofolylpolyglutamate formation
Parent terms: is a folic acid-containing compound biosynthetic process; is a tetrahydrofolylpolyglutamate metabolic process
